Organism: Homo sapiens
Source: Harmonizome dataset PID Pathways
Set type: pathway
Association: protein-pathway associations from curated pathways
Measurement: association by literature curation

Genes (46):
- BTK (Bruton tyrosine kinase)
- FYN (FYN proto-oncogene, Src family tyrosine kinase)
- NRAS (NRAS proto-oncogene, GTPase)
- ARF1 (ARF GTPase 1)
- PLEKHA2 (pleckstrin homology domain containing A2)
- PLCG2 (phospholipase C gamma 2)
- YES1 (YES proto-oncogene 1, Src family tyrosine kinase)
- PLEKHA1 (pleckstrin homology domain containing A1)
- FGR (FGR proto-oncogene, Src family tyrosine kinase)
- ARF5 (ARF GTPase 5)
- BLK (BLK proto-oncogene, Src family tyrosine kinase)
- PIK3R2 (phosphoinositide-3-kinase regulatory subunit 2)
- BLNK (B cell linker)
- PIK3R1 (phosphoinositide-3-kinase regulatory subunit 1)
- SYK (spleen associated tyrosine kinase)
- HSP90AA1 (heat shock protein 90 alpha family class A member 1)
- PIK3CG (phosphatidylinositol-4,5-bisphosphate 3-kinase catalytic subunit gamma)
- INPPL1 (inositol polyphosphate phosphatase like 1)
- PIK3R6 (phosphoinositide-3-kinase regulatory subunit 6)
- ARAP3 (ArfGAP with RhoGAP domain, ankyrin repeat and PH domain 3)
- PDPK1 (3-phosphoinositide dependent protein kinase 1)
- PTEN (phosphatase and tensin homolog)
- RHOA (ras homolog family member A)
- CYTH2 (cytohesin 2)
- PIK3R5 (phosphoinositide-3-kinase regulatory subunit 5)
- RAP1A (RAP1A, member of RAS oncogene family)
- PIK3CB (phosphatidylinositol-4,5-bisphosphate 3-kinase catalytic subunit beta)
- RAC1 (Rac family small GTPase 1)
- PLCG1 (phospholipase C gamma 1)
- CYTH3 (cytohesin 3)
- LYN (LYN proto-oncogene, Src family tyrosine kinase)
- CYTH1 (cytohesin 1)
- SGK1 (serum/glucocorticoid regulated kinase 1)
- FOXO3 (forkhead box O3)
- PIK3CA (phosphatidylinositol-4,5-bisphosphate 3-kinase catalytic subunit alpha)
- HCK (HCK proto-oncogene, Src family tyrosine kinase)
- PIK3R3 (phosphoinositide-3-kinase regulatory subunit 3)
- PIK3CD (phosphatidylinositol-4,5-bisphosphate 3-kinase catalytic subunit delta)
- HRAS (HRas proto-oncogene, GTPase)
- ARF6 (ARF GTPase 6)
- SRC (SRC proto-oncogene, non-receptor tyrosine kinase)
- ITK (IL2 inducible T cell kinase)
- ZAP70 (zeta chain of T cell receptor associated protein kinase 70)
- ADAP1 (ArfGAP with dual PH domains 1)
- DAPP1 (dual adaptor of phosphotyrosine and 3-phosphoinositides 1)
- LCK (LCK proto-oncogene, Src family tyrosine kinase)

Gene set: Class I PI3K signaling events
Link: http://public.ndexbio.org/#/network/12b82bb7-6191-11e5-8ac5-06603eb7f303
